# ovary

Organism: Mus musculus (genes given as human orthologs)
Source: Harmonizome dataset BioGPS Mouse Cell Type and Tissue Gene Expression Profiles
Set type: cell type or tissue
Association: gene-cell type or tissue associations by differential expression of gene across cell types and tissues
Measurement: gene expression by microarray

One of the typically paired essential female reproductive organs that produce eggs and in vertebrates female sex hormones. (BRENDA Tissue and Enzyme Source Ontology, BTO_0000975)

High expression (506):
ACSBG1 GREB1 HSD17B1 EVC2 ACACA PCDHGB3 HDC INHA KCTD14 CNMD TENM4 PLEKHS1 NR5A2 FNDC7 FSHR GALNT15 HOXD9 OVGP1 MRO ADAMTS19 FOXL2 AR CABLES1 ALOX15 CPED1
MMP11 EXTL3 TMEM86A NEU3 RSPH3 FADD LHCGR SERPINA5 SMARCA1 GRB14 OR9A4 SYNE2 CFH WNT10B INHBB AMHR2 RASD1 TULP2 RXFP1 PRRT4 GEM SHE CYP1B1 ESR1 TCF21
DEFB119 C1orf115 SFRP4 SLC38A5 SPIN2A SOX17 ANO4 FDXR LEP NR5A1 ADAMTS2 PADI1 SNCAIP CYP17A1 COL9A2 TSHR SPSB1 SPRR2F UPK3A REPIN1 INHBA ABCD2 BCAT1 HEPH GAS6
MMRN1 TMEM100 CAVIN1 SLC26A7 INTS4 TRIB2 ADIPOQ SCARB1 SMAD5 ME2 CC2D2A ITIH5 MAP3K5 EMX2 CBS LRRC41 PKDCC TCTN3 CARHSP1 CST8 AOC3 HDDC3 CYP19A1 RFT1 IGSF11
APOL6 SLC27A1 CIDEC TRIM61 PADI6 ZBED3 ZP3 ZP1 LIPE ESR2 CYP26A1 IHH ZP2 BMP15 LGALS12 RFPL4A HSD3B1 BCL2L10 TNNI3 TBX2 KHDC1L ECRG4 LBP ALKBH1 HEYL
UPK3B OSR2 WT1 UPK2 CFD UPK1A ZAR1 GPX7 UOX XRCC1 SOX18 TDRD5 HOXD4 GDF9 PLIN1 PRSS35 MGARP OOSP1 PABPC4L STC2 FDX1 FXYD4 TCF23 STX18 OOSP2
SULF2 NRIP1 NMUR2 FGFRL1 JAM2 ERF PELI2 HYI FOXO1 IVNS1ABP MTCP1 PLOD2 ADCK5 RHOF RAMP3 MATN2 CYP11A1 THBS1 DIO2 FGD5 PARN LRRC36 CA3 MSRB2 GJA1
PTGFR ING3 TMTC2 WDR3 COLEC11 NEDD4 SNED1 FRS2 TPT1 HOXC8 STAR SMOC2 IGSF10 C1S PTGR3 SLC18A2 FABP4 BMPR1B ZNF704 PLIN4 C14orf180 CDO1 USP3 TSC22D1 ANKRD39
RHOJ MYO1B CRISPLD2 WNT5A RERG VSTM4 BTG4 ASTL HMGCS2 IRAG1 CDKL1 C3orf80 H1-8 NAALAD2 CDH5 DDIT4L BTD MMP23B NRTN RSPO1 CLEC3B PPOX GGCX TLE6 ASB9
SMG6 DMRT2 SNCG BPIFB4 IL17RB PTGES SUCNR1 MYOCD AIFM2 HSD11B2 HAO2 LTC4S NLRP14 SLC14A1 CFI CAVIN3 PGGHG CLEC10A NLRP5 ROR2 P2RY14 RMDN2 ZBTB8A BCL2L15 GULOP
PYROXD2 PLXDC2 PLAT SERPINA3 PHYKPL RCBTB2 A4GNT PBX1 CMTM3 SEMA5A CLDN22 SMPDL3B TTC28 UCK1 FASN SDSL GSTM2 GSTT2 DEFB129 FBXL13 COL6A1 CD1D MYCBPAP SLC25A26 A4GALT
FYB2 ALDH1A1 ABCA1 IGFBP6 SMARCAL1 RBBP9 FBXL7 SOCS2 OGN MYLK MDFIC LARGE2 LHFPL2 REV3L COL6A3 GADD45A IDH1 RARRES2 OLFML1 GNG12 NPR2 DGAT2 FAM149B1 SLC16A2 AEBP1
GSTZ1 TBL1X NAGLU COL15A1 LSM14B ABCA9 TIPE3 RBAK STEAP4 GLI1 NNMT MISO1 ROBO4 SMOC1 A2M C2 RHOBTB1 C1QTNF7 UNC5CL LAMA1 ZBTB12 PTPRB SLC22A3 ADGRA2 OVOS2P
TIE1 DCHS1 MRAP HIC1 WNT7A FBN2 ALOX12P2 ARHGAP29 MAMDC2 FKBP10 RGL3 PRAP1 SYTL4 TCL1A APLNR RHBDF2 EHD2 PAX8 HMBOX1 ZNF433 ALDH1A2 DLC1 ENPEP CCL11 MR1
ARHGEF28 DRAM1 ARHGAP31 SLC1A5 TMEM218 LTBP1 MAN2A2 CCL21 SYAP1 BNC2 LTBP4 IL18RAP PC ZNF446 NPR3 FZD4 NFIA HEG1 KLHL23 PTBP2 CHST8 GSN RCN3 GUF1 PRKAR2B
CCDC198 TSHZ1 HDDC2 ISYNA1 LAMA4 RESF1 ABHD4 PXDN AQP7 TGM2 PLAAT3 MCAM SAT2 SGCE CREB3L2 KANK2 XIST MAGED2 CLEC3A ZNF32 CREBBP CAPRIN2 AKR7A2 C1R SCD
FGL2 CEBPA AFF3 SYDE1 P3H1 LTBP3 PLEKHD1 MYSM1 NENF ZNF267 ST3GAL4 KCNE3 STAT5A CHST11 VMAC MYH11 PLSCR4 RBMS2 PLEKHG4 TMCO6 ARSK BICC1 RBM4 ACLY SPON1
TTC21B GATA4 NSD1 COL4A5 LCN2 CYP2E1 ANPEP ITGA9 NR0B1 RECQL5 THBS4 TRIM45 FERMT1 SERPINA1 EMILIN1 ZNF618 EYA2 PADI4 UPK1B SLC36A2 MFAP5 CAPSL GPAT3 HOXD10 CSTF1
POGLUT3 KCNMB1 APOA4 KLF11 C1QTNF3 FADS3 MRC2 ADAM33 RNF148 C6orf15 NOBOX PRR15 ZFTA PNPLA3 NAA15 C1orf53 ACTG2 ENTREP1 CCDC80 PLXND1 IGF1 PKD1 ANTXR1 SULT1A1 EPHX2
EFEMP2 POMT2 STARD9 IFNGR2 NDUFB8 FKBP14 TNFSF15 BST2 LAMB2 HOXC6 LRRC17 ZNF146 PFKFB3 THAP3 HEATR3 ESPNL FZD6 PRKD3 NQO2 FAM53A NNAT CCDC28B OR2AG1 LUM COL4A4
IKBIP PDGFC ZNF503 HEY2 FHIT RNF144A

Low expression (1048):
GDPD4, SPATA31G1, RAB3IP, MYOM3, PANX1, METRN, TREM1, SLC35G2, SOX21, ABCG8, KSR2, PNMA3, RGS9BP, DLGAP3, RHBDD2, C3orf62, LDHC, CYP2C8, EFCAB6, ZNF202, HOXD12, PLAUR, MYLK2, ZNF287, GCNT4,
CALCA, LHFPL4, GSX1, RIC1, TEX36, CCL4, HBQ1, TMEM163, C2orf68, TRMT9B, OTOP2, CRYGA, ZNF780A, JPH3, HOXC11, KIFC2, CDADC1, GRM5, CCDC167, OR51A7, ACTL7A, GOT1L1, SPMAP2L, PTH2, CACNG5,
SPAG11B, BMP5, LRRC20, DMRTA2, DRD1, OTUD7A, INSRR, MFSD11, SPEM1, STK16, FOXH1, ALPK2, KCNIP1, BRS3, TRIB3, CAPN3, TREX2, MTF1, ZDHHC15, OR1I1, ADTRP, OVOL1, OR6K6, FAM90A1, ETV4,
ARK2N, BCL11B, CHRND, LHX5, CNIH2, ZNF697, IL38, GLP1R, A1CF, MAIP1, OR8A1, TAS2R7, KCNC1, UGT2B17, RLBP1, FGF21, ALKBH4, KRT14, NTRK2, IFRD1, CAND1, CD70, CLEC4E, SNX15, PIK3C2B,
GDPGP1, SGK2, CKM, MYF6, CCNQ, FOSB, ZBTB4, CDH15, VWDE, TDP1, GLDN, MEP1A, TG, GFAP, SOCS1, PRRG4, MUSK, CD3D, MST1, KLRG1, ADAM11, NTMT2, IKZF4, SLC35D3, INSM1,
HAUS2, OR7C2, NCCRP1, NEURL1, CENPU, CALCB, FAIM2, FRMPD1, NAPA, ADCYAP1, ABCA5, SLC18A1, AANAT, KCNA3, FAXC, KLK8, MS4A15, BCAS1, HIVEP1, ABHD12B, TUSC3, ASIC1, CEP250, GABRR1, OR4A15,
OR2W1, GLT6D1, OR1B1, TESMIN, SPRY2, OR3A3, TYW3, NRL, LDB3, AEN, TMEM145, OR2H1, CCDC169, GSE1, FNTB, RNF157, CALHM5, VGLL1, BEST2, DHFR, ASB7, PM20D1, OLIG3, LIPI, XPO6,
PMS2, SCIMP, GCHFR, PRAM1, BTN1A1, KLHL1, CATSPERZ, LAG3, DUSP13B, KIRREL2, ZFHX3, XIRP2, NRDC, RAB23, DMRTB1, CDH20, CCDC13, AKAP19, PHOX2A, KALRN, TRIM52, SCN8A, PCSK5, OR2T4, HSF4,
C2orf72, ETV2, TTC41P, GK, GPR82, CD247, GHRHR, PAX7, SLX4, ANXA10, TMEM174, FBLN5, CACNA1B, TMEM247, TRIM72, KCNC3, CDKN2A, NMNAT3, OR52R1, ADAMTSL5, PRMT8, MESD, KIF5C, ADAD2, TRAT1,
LRP2BP, DNASE2B, CACUL1, JADE2, USP49, SAMD7, RWDD2A, IL4I1, PIP5KL1, ANAPC11, ADAMTS3, OR2B2, TRMT2A, JRK, KIRREL3, FBF1, NUFIP1, RGS6, BHLHE23, TMEM225, CEP290, DLL3, RNF181, SLC4A11, LY6K,
PLXNB3, LIF, INPP4B, GABRG1, F9, CYP2C18, FBXO40, MYH8, LGI1, FAR2, BCORL1, TRPM2, LRCOL1, IL1A, PCDH20, NT5C1B, FGF4, DCSTAMP, LECT2, EXOC3L4, ELP1, KIAA1755, NXPH2, ANKRD37, GABRA4,
PACSIN1, PCSK4, ALKBH2, RGL1, RAB11FIP4, OR11H4, SCGB1A1, NR2E1, DDX55, SIKE1, IL1RN, PRKCQ, SESN2, TMEM198, NES, IGSF23, IGFALS, KLK15, TXLNB, SH3RF2, KIAA1549L, UBE2Z, OR8G1, BRINP2, OR10A2,
UBOX5, UBE2V2, TRHR, C1orf185, OR52E2, RPUSD2, IL20, STMN3, ARVCF, PBX4, ZNF804B, LAMP5, IFT46, NUDT17, CNPY4, WDR7, EFNA3, IL2RA, FAM227A, CES5A, ERCC5, ASB14, FANCB, SHROOM4, AMACR,
IHO1, KLHL35, DLX1, GPR50, KRTAP5-2, SQLE, FOXF2, CCDC63, GADL1, ONECUT3, ZSWIM5, PHF12, OTP, KRTAP10-7, SOFU1, PIANP, C2orf81, ARMC6, SGCG, PHLPP2, APBA1, GLRX3, CFAP184, MIA2, KRTAP13-1,
CMYA5, CEBPD, MARCHF10, SNAP25, ZW10, STRM, STAG3, LZTS3, GRB2, KRTAP16-1, MN1, VASH2, CYP2U1, B3GAT1, GTSF1L, YTHDC2, SLC17A3, ARHGAP30, MARF1, ELAVL3, FJX1, ALPP, HJV, CORT, GPR26,
FOXF1, MYL12A, FCHO1, DUSP12, ALG11, CDKN2D, DIP2B, ADGRG6, PALM2AKAP2, E2F1, CLVS2, FOXD3, HMX3, CDK5R2, KISS1R, OR4A47, MTRFR, NR1H5P, CSTL1, PLCB4, DIPK1A, FOXD4, RYK, ADGRA1, NEK4,
HSPBAP1, CATSPER1, PTCHD4, DEXI, CCR7, FGF14, TRUB2, SLC13A5, SLC30A6, CMC1, SAA4, HECW2, ECHDC1, CBLN4, ZDHHC19, CLIP4, GRM1, KCTD16, OR10G7, HTR1D, SP6, HLA-DOA, ZNF526, FAM194C, ZNF385A,
ST6GAL2, CYRIB, TASP1, UNCX, LHFPL3, PAQR3, AP1S3, OR2C1, USP27X, SEMA6A, TPSG1, TELO2, ZFAT, PDIK1L, COL28A1, ASB1, DRAXIN, TSSK1B, C5AR2, SLITRK5, JPH1, FAT3, HTR4, PNLIPRP1, NECTIN1,
FDPS, FBXO15, ACR, ISL1, RNF222, THPO, CRYGD, GDF2, SLC35F4, VIPR1, DNM3, NYAP1, IPMK, KICS2, NKX2-3, B4GALNT2, POC1A, TBX15, CPS1, ZIM3, ZNF208, CEP135, DNAH8, COMMD2, NEK3,
CMTM5, COQ10B, GNG3, CCDC150, KCNJ9, ABHD1, PDILT, CSNK1G1, MAN1C1, SLC29A2, STX19, OR9A2, CAP2, RGS8, CHRNB2, RASSF10, CACNA1I, VGF, TNIP3, ANKRD2, CEND1, SMIM7, TKTL2, CRYAA, GIPC3,
FAM178B, SLC25A25, NOL10, PRELID3A, KRT31, TM6SF2, OR1N2, SLC17A9, EGR4, KCNIP4, ANGPTL6, TMEM18, ORC3, FIGN, SNTG1, HES7, LCN8, PFDN1, SLC32A1, PDE4C, LY6H, GSG1, WNT9A, INTS7, PROX1,
PIRT, RFX3, ZNF518B, PROP1, GPR15, RHOG, SPATC1L, KRTAP26-1, REL, OR7G1, LYSMD1, DNASE1, TULP1, GNG8, MORN3, SPINDOC, IL1RAPL1, RCOR2, TPTE, ST6GALNAC3, NTSR1, PZP, SPN, HARBI1, GADD45GIP1,
SPRY3, ATG12, ATP6AP2, ABHD18, FZD9, DCLK3, DUOX1, OR5H6, KRT13, SATL1, SERPINA12, HMGCR, SPP2, KCMF1, ADORA2B, LGI4, PCDH8, MFHAS1, ELOVL7, TNFRSF11A, ASB17, DDX3Y, TMEM202, UBE2D4, APC,
EBF3, SPINK2, CLCN1, EIF5A2, NODAL, EIF1AD, GABRD, OGFRL1, NTSR2, MAP3K8, TMEM168, CD3E, FZR1, PDLIM5, TRAM1L1, CDCA8, MEAF6, P4HA1, ALDOB, C3orf18, STARD4, SLC17A1, EXOC2, CHN1, SLC39A5,
CACNA2D4, TIGD4, SDR16C5, ZNF546, CKAP5, MAP3K21, OR13F1, MCHR1, FIGLA, BDH1, CD300A, INSYN1, FMO3, OR1J4, GPR174, EYA4, SYP, MS4A13, PPBP, TCEAL9, ANO7, TATDN1, CYTL1, IPCEF1, ALOX15B,
KCTD19, PNMA1, WNT3, NETO1, TMEM185B, DLX4, GCSAM, SLC22A25, TEX46, TANGO2, BPI, KCNF1, H4C2, SLCO4A1, CLRN3, CAMK2A, KCND2, CEP126, SYT16, MED29, SCNN1G, MCF2, SLC6A16, NOL4, SP8,
SAPCD2, SLC39A12, CEP350, TBL1XR1, CYP46A1, TBX1, GPR88, NDRG3, SERPIND1, PLCL1, DNPEP, P2RY2, NPY2R, RALYL, LOC102288414, IFITM1, FRAT1, KCNG3, PPT2, DNASE2, BSX, ELFN2, RAB18, MAP3K12, ZIC3,
UBE2Q1, EREG, TTL, WBP4, PHYHIPL, HOXD1, HMGB4, ALX4, BCL2L14, PLAU, MEGF11, TMEM63C, AK4, CXCR2, ST3GAL6, ZC3H12D, DCST2, SSX2IP, F10, EPHB3, MUS81, GRIN1, RAB38, RUBCNL, CABP1,
CIMIP4, PLEKHM1, PIN1, PPM1J, RNF183, ZBTB14, OR4D11, KIF1A, HPSE, PKD2L1, INPP1, SEMA5B, MRPL15, PARL, IMMT, ST8SIA1, EOMES, EXOC3, PRDM8, LRRTM3, NXF3, PHF20L1, NOS1AP, GABRG3, HSD17B13,
CMKLR2, RBFOX1, GINS3, FOXO3, GUCD1, CHRNA3, C1QTNF4, ADAT1, LEFTY2, NKX3-1, NWD2, FOXG1, TECPR2, MTNR1A, TMEM86B, NAV3, SLC5A5, LY6G5B, MAGEL2, CHST15, MAGEE2, DORIP1, RPL41, UNC5D, MYPN,
DOK5, SIGLEC8, HRH3, KLHL29, XRRA1, HS3ST6, COL19A1, SAXO1, RIC3, ST6GALNAC4, C5orf46, OVOL3, ISLR2, FBXO43, KBTBD11, TSPYL3, DMRT3, CELF6, KLHL28, BPIFA3, ABCD4, MTARC2, TTC9, RPE65, GAREM2,
SLC13A1, PAXX, CNGA4, RRM2B, C19orf18, C8orf74, SLC35A5, MAS1, UCP1, CCNE1, BLZF1, SYNDIG1L, KCNA2, SLC7A13, POLB, TECTA, PCDHB13, FAM169A, TDRKH, TTC23L, BSN, CCR8, TRPC2, LIN7A, AMDHD1,
MEIOC, CYP27B1, PUS3, DOT1L, MIIP, KCNV1, SNX25, TTLL7, MAB21L4, NLGN3, TMEM132B, PDGFRL, SDK2, BTNL2, OBP2A, SLC35F6, SLAMF6, DSG3, TMEM130, SPATA3, MRGPRX2, KRR1, GPLD1, UCHL5, PLPP2,
DMBT1, CABYR, ADCY8, RPSA, TET2, GAB3, STK36, PGAP4, PRDX6, PTPRN, SCP2D1, MAT1A, CBY1, GSKIP, FHAD1, SYNJ2, GATAD1, NR1I2, ANKEF1, SEMA6B, DNAH17, DAB1, HOXC12, CRYBA2, PYM1,
TICRR, RFXAP, RNF151, SETBP1, ZBP1, GPR75, PLPPR1, PDZD7, MMS19, CEP295NL, ZNF846, CLEC18B, CLASP2, AGAP3, INS, CNTN6, RNF20, SLC16A5, AMER2, GJB4, SCN4A, NTNG1, LEF1, TRAF6, GLTPD2,
KIF5A, WDR89, NSUN5, SLC41A3, AOAH, OR1J1, AP1B1, AMZ1, ANGEL1, CYP3A7, SP7, BAALC, XIRP1, KCNJ11, CLEC9A, ANKRD53, CSRNP1, NECTIN4, FANK1, THOC1, MICU1, ZMAT2, PDYN, PITX3, ALPK1,
SPRED3, XXYLT1, SYNGR3, PCSK2, SHISA4, DCHS2, CNGA3, VIPR2, MKRN2, FGF5, PLEK2, ITSN2, SYN2, SNRNP25, CNTN4, ZSWIM9, BHLHA9, AZIN1, NT5C2, SDS, SLC5A3, RPN1, ACSBG2, LTV1, SFMBT2,
IFNB1, NIPAL4, DISP3, RASGRP1, ARHGAP23, HNF1B, SEZ6, PGAP1, TAF1, PHYHIP, STX1B, BMERB1, DLEC1, RAB39A, NXF2, ABCA8, RNF214, GRID1, VAT1L, ORC4, EPHB1, RIMS2, DNAJA2, POMP, JAKMIP2,
IL7R, PITRM1, PRR30, KIAA0408, ZNF768, PRKCG, KDM8, ANKRD55, TIMM17B, GNL1, FAM229B, KRT34, CRBN, UBE2J2, PRRT3, OR5V1, ULK3, POGK, POU3F4, SSTR3, SNORC, CERS4, MMS22L, TREML4, MRPL48,
CDH12, AGMO, ZBTB43, PCDHB1, RUFY3, NME7, CREB5, OSM, PPM1D, CNNM4, BPHL, ANKRD13D, ACHE, TEX35, TRPM3, ZNF395, FOXD1, DOK2, OR5P2, LRRC39, BLK, EDIL3, PNLIPRP2, OR4E2, OR10K2,
SERPINF2, GABRA5, ERP27, DUSP28, CDC37, CPNE8, SPTBN2, MPV17L, TBC1D24, BTC, C20orf173, ETNPPL, ABCF3, OR10A6, GNA15, ACKR3, HYKK, LRRC69, RNF150, SACK1E, CENPK, ANKS4B, ETAA1, HAPLN2, H1-5,
CACNG7, AHRR, EIF2B3, NPPA, MPHOSPH9, WHR1, GOLT1A, DUSP15, KRTAP3-3, TRIM65, ABCB10, GPHB5, SCN5A, SYNGR1, SOX11, PARVB, PGBDF, MTCL2, P2RY13, C6orf120, SLC12A1, PPP1R12B, CHRNA2
